Organism: Homo sapiens
Source: miEAA, TransmiR Transcription factors precursor

microRNAs (50):
- hsa-mir-3150a
- hsa-mir-4781
- hsa-mir-6873
- hsa-mir-6850
- hsa-mir-10396a
- hsa-mir-635
- hsa-mir-4485
- hsa-mir-4448
- hsa-mir-647
- hsa-mir-33a
- hsa-mir-942
- hsa-mir-6759
- hsa-mir-609
- hsa-mir-20a
- hsa-mir-3648-2
- hsa-mir-1914
- hsa-mir-4466
- hsa-mir-4748
- hsa-mir-106b
- hsa-mir-93
- hsa-mir-25
- hsa-mir-6793
- hsa-mir-18a
- hsa-mir-17
- hsa-mir-3175
- hsa-mir-4727
- hsa-mir-6780a
- hsa-mir-5094
- hsa-mir-4742
- hsa-mir-19b-1
- hsa-mir-877
- hsa-mir-6796
- hsa-mir-6508
- hsa-mir-4530
- hsa-mir-19a
- hsa-mir-3610
- hsa-mir-1538
- hsa-mir-5091
- hsa-mir-1307
- hsa-mir-6810
- hsa-mir-6816
- hsa-mir-26a-2
- hsa-mir-5009
- hsa-mir-638
- hsa-mir-6834
- hsa-mir-4750
- hsa-mir-4784
- hsa-mir-92a-1
- hsa-mir-6883
- hsa-mir-4723

microRNA set: FOXK1
